GO term: positive regulation of cytoplasmic translation
Species: Macaca mulatta
Database: Gene Ontology annotations
Description: Any process that activates or increases the frequency, rate or extent of cytoplasmic translation.
Identifier: GO:2000767
Parent terms: is a positive regulation of translation; is a regulation of cytoplasmic translation
Regulates: positively regulates cytoplasmic translation
Aspect: biological process
Evidence codes: IBA biological aspect of ancestor; IEA electronic annotation; ISS sequence or structural similarity

Genes annotated directly (3):
- PRRC2A (proline rich coiled-coil 2A): involved in, IEA; ISS
- ZCCHC13 (zinc finger CCHC-type containing 13): involved in, IBA
- CNBP (CCHC-type zinc finger nucleic acid binding protein): involved in, IBA

Genes annotated directly: involved in, IEA (11):
- CSDE1 (cold shock domain containing E1)
- DHX36 (DEAH-box helicase 36)
- DHX9 (DExH-box helicase 9)
- HNRNPD (heterogeneous nuclear ribonucleoprotein D)
- HNRNPU (heterogeneous nuclear ribonucleoprotein U)
- IGF2BP1 (insulin like growth factor 2 mRNA binding protein 1)
- NPM1 (nucleophosmin 1)
- PABPC1 (poly(A) binding protein cytoplasmic 1)
- PAIP1 (poly(A) binding protein interacting protein 1)
- PIWIL2 (piwi like RNA-mediated gene silencing 2)
- SYNCRIP (synaptotagmin binding cytoplasmic RNA interacting protein)
